VIIB, left, paravermis
Homo sapiens, Harmonizome dataset Allen Brain Atlas Adult Human Brain Tissue Gene Expression Profiles

Set type: tissue
Association: gene-tissue associations by differential expression of gene across tissues
Measurement: gene expression by microarray

High expression (1642):
DEGS2, IRF6, P2RX4, FUT2, TPCN1, COL27A1, ABHD14B, POLE, SDF4, PDIA2, NHEJ1, GLIS1, SNHG7, RASSF1, TPRA1, PAGR1, LOC100132705, OTX2, MACROH2A1, USP19, TLE2, ZNF800, ACKR1, SCNM1, WRAP73,
GRK4, CPT1B, YIPF7, RBCK1, FLYWCH1, AIP, ZRSR2, LAMA5, UCKL1, CCDC88B, P3H4, CBLN3, AKAP1, PRDM1, DGKD, ZP2, RPS21, USP45, TNPO3, URI1, DEPP1, ZNF556, EIF3F, TRIB3, ZBTB46,
H2BC5, RPS3, TULP3, LOC90834, TINF2, ALAS1, COG7, ZNF761, NME6, YJU2B, APOO, THAP11, POLB, ZNF76, MED24, ZNF282, KRT34, MGAT4B, LMNB1, RBM38, NELFCD, JMJD7, UCK1, LRRC75B, ZNF442,
RFLNB, CXXC1, NISCH, ELK3, POLR3H, TNNC1, ZNF34, TRIM28, CC2D1A, CCDC107, CCDC142, PLEKHA8, ATF1, IFFO2, CRTAM, TSPAN1, C5orf46, PLK5, SULT1A4, TMEM11, CHKB, ABCA7, SHF, IGDCC3, CA9,
DCLRE1B, PREB, CBS, INPP5J, LSM6, DCAF13P3, MAP3K6, CDIPT, SPON2, SLC26A6, RGL2, BTG1, TRIM7, SMARCB1, LINC00623, UPF3B, MTHFD1L, ZNF136, TXNDC11, SGF29, SLC27A3, NFKBID, DVL2, ATRIP, LYSMD1,
NUP188, TLE5, ZNF296, DCAF15, GCNT1, MRPL43, KLHL17, TMEM259, CCNP, POLD2, PPP2R2D, GPRC5C, TMEM129, CPNE1, MUS81, SFXN3, RPL13AP5, FBXO31, RACK1, AKR7A2P1, PCBP4, CCDC138, UBAC1, TXNRD2, BARHL2,
LCAT, NT5DC2, C1orf74, PDLIM2, GGA1, PPP2R5B, SLC26A5, SQSTM1, CLEC4G, CDC25B, SMCP, CUL7, ZNF564, FBXW4P1, GTF2F1, GCK, WAC, SNHG17, AMT, MAGIX, JMJD7-PLA2G4B, NAT9, RNF34, TLX3, KCNJ11,
TPM4, FUS, NXPH3, ANKRD6, ZNF142, CCDC136, LOC554206, SPECC1L, RPL35A, ARFGEF3, DDX39A, RNF168, LINC00115, KLF11, ZNF566, SNAPC2, GFOD2, LOC100129138, NSFP1, ZNF792, ZNF546, ATG4D, ALDOC, MOB3C, CD40,
CAD, ADCK5, ZNF121, ARVCF, PLCG1, MORC2, FAM193A, YJU2, NMUR1, OBSL1, PCDHGB8P, STK10, SNRNP200, USP3, RPL11, KDM6B, COL13A1, SHLD1, ZNF671, SPINK6, ZNF611, EBF1, KRT19, CIAO3, TRIM72,
NUBP1, SELENOO, MXD4, EVA1C, ANKS6, PRIM2, PCDHGC4, ATG2A, H1-10, E2F4, SMARCD2, MEPCE, MIIP, XRN2, MPP4, AASDH, NUP210, TRAF2, H2BC10, EEF1D, C14orf132, INPP5E, CATSPERQ, GRWD1, FXR2,
IFFO1, ANKRD23, ZNF205-AS1, RRAGD, NRM, FAM131C, PRPF6, KDM1A, FKBP3, RNF216, MAML3, THUMPD2, PTPN18, FGF14, LURAP1L, COG4, KCNK10, ADAMTS16, TRIM50, PCIF1, MTF2, PLXNB2, TMCO6, CCDC22, CARS2,
GJC1, XRCC1, GCOM1, H2BC8, TCEA2, SRRT, ZFAND2B, KPTN, RTL1, NOXO1, PCDHGB3, LOC100133920, SMPD2, PKD1P1, CCDC144NL, FPGS, AXIN1, CNPPD1, ZNF90, CDK2AP2, PPP1R35, SNRPB, HAUS5, SLC75A1, CSNK2A3,
AFAP1L2, GTF3C5, SDHAF1, TFAP2E, MSMP, IPO9, ZNF250, MAGEE2, MTNR1A, BRAT1, INTS4P2, RSL1D1, AP1G2, TSC2, SSH3, HPS4, NRIP2, FBL, PVR, GALNT9, POLR1E, C20orf204, PSG3, CHRNE, RNF122,
AKT1, MTG2, FAM241B, DRAP1, IFITM10, VPS72, SPATA20, SIRT7, TBC1D3F, POLH, CLK2P1, MPG, NFYC-AS1, PCBP3, ZNF143, IGHMBP2, RADIL, METTL17, RPL13AP6, STK38, VPS53, S100A7, LOC645937, DDX19B, RAB26,
HDAC6, DNASE1, ZNF300P1, TOP6BL, CDK11A, POLA2, SCMH1, PLA2G2C, LRRC47, TXNL4B, MARCKS, ZNF586, RBP5, UNC45A, CNNM3, SPINT1, ZSCAN26, WSCD1, DIDO1, DRG1, ANKMY1, LRFN4, ACP7, ELL3, CDH15,
CA1, KANSL2, GPATCH1, LOC441728, MOV10L1, STX10, KRT8P41, SKOR1, MIGA2, UBXN1, CATSPERG, C10orf62, EIF2B4, NGDN, ZNF544, TMEM163, PBOV1, ZNF589, SLC1A6, LAT, RNF40, AGAP4, PAFAH1B3, ZNF526, PCOLCE,
TTI2, GTF2E2, ACSF3, ELMO3, BCL6, LSM2, RBM23, COX10, TSC22D3, TRIM68, MAPK14, SYNE2, CTDSP2, TTC7B, ABHD16A, MTERF2, ZNF415, CCHCR1, CTAG1B, KCNJ12, ZNF232, ZNF454, ATF6B, RNF115, GPAT4,
MAF1, TNFRSF25, P4HB, ZBED4, SYTL1, CCDC28B, AUP1, COG2, UNCX, DNAJC17, HPCAL1, ZNF28, MPP3, TMEM266, PISD, GRAMD1A, NRG4, SETD5, TOP3B, ZNF827, CTBP2P4, ZNF133, ANKZF1, PM20D2, WDR25,
SH2B1, ITPKC, TBC1D2B, REV1, ZNF669, LOC731157, CNNM4, CKMT1A, CLK3, FABP7, FRS3, CERKL, ZNF514, CNTLN, NUAK2, RPL18AP3, TGS1, DHRS4L2, JMJD6, APBB3, ZNF830, STX5, TTC17, PER2, PDZD7,
SPSB3, CUZD1, DEK, FBXO17, SETDB1, PARGP1, MRNIP, TMEM81, LOC100130285, CROCCP2, ANKRD18B, SLC22A5, TBC1D20, HNRNPA0, SLC39A1, NSUN5P2, TTLL1, ETV1, RPL13, C2orf42, TBL2, RNF112, CCT3, PHB2, ARHGAP9,
SLC35F4, MAMDC4, AMBRA1, NXF1, AMER3, MMP24, PCDHAC1, DDX39B, KMT5B, PDRG1, PIDD1, ZNF528, TRIM32, KMT5C, BEST3, SEMA3G, GFOD3P, HEXIM2, PLAGL2, ZNF559, RPS11, ENO2, SF3B2, CCDC183, FBXW4,
CDAN1, LINC01560, NSD1, SSNA1, ZNF653, H4C3, KMT2B, KCTD12, APPL1, RHOD, TSPAN4, MRPL58, SFI1, RALGDS, AKAP8L, SETD2, TMEM25, CDC42EP4, SLC66A1, CENPM, TIMM44, TELO2, PHKG1, KCNC1, DDX27,
ABCA5, TRANK1, CARMIL3, ABCC8, HELQ, BRD1, SYCP2L, TMEM145, PLA2R1, ULK2, FCSK, FBXL6, MACROD1, IGBP1, KRT18P65, RPIA, AS3MT, CDC34, BFAR, DHPS, GALNT5, CNBP, PI4KB, SLAIN2, RNPEPL1,
CDK5RAP3, NAA60, ZC3H18, MCM2, PCCA, NSUN5P1, GGA2, FBXW10, POMGNT2, HDAC10, PPAN-P2RY11, RGS11, MCF2L, CTC1, RHOT2, BTN2A2, CLK2, USP27X, RBM10, DAND5, SRGAP3, SLC25A38, C11orf52, NR2F2-AS1, CPVL,
NCAPH2, GMEB1, DUS2, NBEAL2, ABTB1, ZNF384, ZRANB1, ABHD14A, MTO1, BRME1, ZP1, ANKRD12, SLC25A42, HSPB7, SLC71A3P, BEGAIN, UBTD2, ILKAP, TBC1D3, DND1P1, AFMID, PYDC1, H2AC25, SMPD4, PCK2,
SLX4, MAN2C1, PRSS30P, TOE1, L1TD1, LINC00615, TMUB2, ZNF433, GAK, ELN, FGF17, POLN, TRMT2A, SNX15, NANOGP1, SAMD14, ARHGEF10L, CROCC, ZNF525, PDC, SPMIP10, CSNK1E, F2, GTF2H4, PRR35,
ZFAS1, LOC346329, BRICD5, UBTF, PLEKHO1, KAT8, KRT18, LOC100128239, PRPF31, JAML, RDH13, KAT7, CHD7, KRI1, CDK8, HSF4, ZNF740, DUSP4, LRRC37BP1, CDK9, NYNRIN, TSPAN9, CYP2C18, HIRIP3, NOA1,
LPCAT3, ITGB1BP2, PCDHB15, ULK3, L3HYPDH, LINC01089, ACD, DTX1, LINC01530, LINC01205, DEDD2, CTSF, TRIM47, RBM25, NRBP1, DAB1, BTBD7, PAN2, SLC2A11, GALK1, PUS3, LAMC2, GRINA, DNTTIP1, JARID2,
SGCA, INTS11, CRYGS, TARBP2, ZNF222, FGF5, RBM4, PRC1, LOC100289230, FANCC, POLDIP3, DTYMK, MRPL45, MRI1, FNDC5, RSF1, DGAT1, PCDHGA11, NAA16, RPL13AP20, UPF1, MAP2K3, ANKRD36B, ARSJ, UNKL,
HSD11B2, PTCH1, IL11RA, TMEM109, PDZK1, NXPH4, PNRC1, HINFP, SVEP1, PILRA, TRNAU1AP, CECR2, SLC22A31, NANOG, KRT18P55, METTL22, MTERF4, CACNA1A, SART3, SMNDC1, LINC02078, FSAF1, ZNF251, TIMP4, NBPF11,
DDIT4, DNMT1, YAE1, ZNF576, FANCB, CLIP1, SUSD6, CATSPER2, LOC285074, ARMC7, CLP1, DDX56, ARL17A, DHRS13, RPAP2, EPS8L2, CCT7, PQBP1, OBI1, OPLAH, ORAI2, KHDC3L, ZNF670, ZNF211, PCBP2,
FBXL22, LOC441722, GCN1, ZNF300, PRKCZ, ULBP2, CPLX4, PRMT1, TRIM74, PPIG, CCDC18, MAPKBP1, NT5C, ZNF350, POU2F1, MED18, ALPL, ZNF547, ZNF418, NUP160, EEF1G, GDPD3, LOC730183, CCDC144A, MDGA1,
PRPF38B, USP42, TBC1D23, PDE4DIP, URGCP, P4HA3, PHTF1, GCHFR, MKNK2, NFKBIE, SLC9A3-OT1, GIT2, ECHDC3, ATXN7, NTM, LEAP2, FTSJ1, ZNF776, TYK2, PCID2, ZNF774, SUGP1, ZNF767P, FANCE, GALNT7,
ZGLP1, SCUBE2, LRCH1, LOC283861, BAZ2A, RAF1, ORM2, GUSB, ABCC10, ERC1, PANK4, B4GALT3, RECQL4, EPHB3, LOC150776, PCDHA5, FADS6, LOC151174, SPOP, SSU72, TADA2B, NBPF15, PLK1, DHX38, RFWD3,
MROH8, LGR6, SHMT1, PCDHA8, KHK, PIGZ, PDK2, TAFAZZIN, SRSF1, SPNS1, RNF215, AFTPH, GLCE, NRXN2, ZHX3, H1-2, DHX16, SLC9A5, MTSS1, HCG27, TCAM1P, ZNF563, FDXR, ADRM1, PHC2,
H2BW4P, TPRN, OSER1, TTC31, IGSF21, HNRNPA2B1, SLC41A3, C8orf58, GTPBP2, MKRN2, CIDEB, RSAD1, SNORA70, ANKRD49, LIN37, CCDC85C, METTL27, MCM3AP, ARHGAP29, BMP1, RANBP10, TUBGCP2, AP2A2, WDR83, ORM1,
RPL21, APBB1, NRG2, BSDC1, ARAF, FAM106A, DANCR, C1orf35, PYCARD, PCDHGB7, LOC100288893, TEP1, PLD2, TENT5B, USP47, THSD1, DDB2, KAZN, MAP3K12, NTF3, TEPSIN, TRIM62, SCNN1G, MLXIPL, CACNG2,
C15orf61, MED25, RBBP6, EPC1, PIAS4, SF3B1, EXOSC7, ZC3H6, CATSPER2P1, CDKL4, PCGF3, POLR1D, RXRB, CIC, TMEM161B, SYT14, ZNF202, H2BC15, ZBED8, PAX6, GPBP1, CDH18, ZNF347, SART1, WSCD2,
UBE2C, EZH2, TUBGCP6, SLC45A1, ARHGEF19, QSOX2, ABCG4, TAS2R5, CLN3, BCAR1, DHX15, ALKBH4, BTBD17, RPL3P2, RBMXL1, PLEKHH3, BAG5, SLC2A8, TRIR, FKBP14, CD209, KCTD2, SCRN2, CHD8, TOR1B,
ZBTB40, ATAD5, ADPRS, GPR135, IFNLR1, TMED4, CDC23, SEMA4C, APMAP, KAT5, MEN1, SLC16A13, AKAP12, PIK3R3, PAXX, POP1, KCNK9, COQ8A, SLC25A41, INCENP, CPAP, ZDHHC21, SEPTIN9, RRM2, CLUHP3,
KIAA1614, EDF1, ZNF3, CASP3, LINC01003, COL11A2, RABL6, CARD19, RNASEH2A, DNASE1L2, BCL7A, GNB3, ZNF692, CHTF18, KMT2E, STRA13, LOC284837, CAPN15, TRIM11, SPRY2, ANP32A, NVL, SMC5, POLG, SOX4,
RPS6KA4, LDAF1, ZNF677, LINC01000, PLGLB2, ERAL1, IL16, SUV39H1, LINC00597, GRIN2C, ABLIM1, VPS26A, GRB7, H3-5, USP48, ING3, STRC, ZNF618, SLC25A43, CMTM7, CCDC12, OR10K1, GPHRB, NAPRT, ZNF554,
MAML1, CSPP1, PPT2, INTS4P1, METTL3, MACO1, IL11, ZNF507, CAPN5, ZNF562, FGFR1, SNHG12, RPL4, H3P6, ZNF821, COQ8B, IVD, FAM13A, TGM1, EZH1, ZNF567, SNRNP40, RPL10A, NRXN3, NPFF,
PRRT2, RIC3, ZFP30, SLC52A2, DUSP12, SETD1A, PRSS27, MAPKAPK2, OGFOD2, ERVW-1, ANKRD39, SLC25A44, WASH2P, SMG1, VIPAS39, ABCD4, NEIL1, C11orf68, MYL4, TNK1, SLC44A3, CRY2, MALAT1, LMBR1L, DOT1L,
PKN1, ZNF236, LOC729141, GFPT2, FAAP100, ZFP2, GRM4, CIRBP, POPDC2, CFAP53, CEP131, EPB41L4A-AS1, RNF2, WHR1, EML3, SP2, H2BC26, RBL1, TRIM52, CICP26, NBPF1, LMF2, WTIP, GBGT1, PROSER1,
POM121L1P, CAMSAP1, RAB33B, SLC46A2, ZNF335, CENPT, TLCD3A, GPT, FGF9, CCAR1, BAK1, RPS27A, PRSS55, ATP23, SNAI2, OSBPL2, PYGB, EIF3E, FAM50B, ATAD3B, CNOT2, NREP, RCAN3, LCOR, MPV17L,
CTBP2, DUS1L, SND1, LINC00526, MED26, SMIM19, RBFOX2, MAP2K6, FBXW10B, PARP16, CLPP, PHACTR4, ATP2A3, GP6, FANCM, ALDH1L2, CEP95, KLHL22, SASS6, TGFBRAP1, CFP, IQSEC3P3, WRNIP1, NAALADL1, SVBP,
H2BC21, TAF1C, DDX11, PRSS1, PHF20, NFKBIL1, SOCS5, SSTR2, H2AC8, NPEPL1, GABRD, LDLRAP1, ZBTB48, ZFTRAF1, PGAM2, CCNL2, H4C1, BLM, RHOXF1, SLC37A1, CTCF, CREB3L4, BLMH, ZCWPW1, DEDD,
GLE1, ENTR1, RPL13AP3, IP6K2, NPM1, BCL2L1, ACY1, H3C15, NDP, PCDHA1, RPS13, ELL, ZNF506, MTPAP, MAB21L1, DKFZP586I1420, EXOG, CADM3, RFC4, THAP7, LNX2, RBM4B, STAT2, LY6G5B, RSBN1,
GNRH1, H3-3B, PGBD3, CDC26, POMT1, DRAM2, ZNF134, STMND1, LOC648771, AP5B1, QRICH2, MFAP3, STARD10, RBFA, CCNE1, LETM2, KASH5, NOXA1, ALS2, STIP1, EIF4ENIF1, TCF19, FAM156A, CCS, STK11,
DHX29, KLHL3, TCEANC, NOP53, OXSR1, USP1, DENND6A, TCF15, COX19, SLIRP-OT1, ZNF394, KRT10, RNF8, ARSG, ANP32E, TMEM161A, RAB24, BANP, HARS2, SCAND2P, EMSY, MYH3, PILRB, CKMT1B, SHMT2,
PURB, IDUA, WDR18, DHDDS, LOC440180, SNRNP35, TOB2, ZNF430, BEND3P3, HOMER3, C11orf58, RYK, ZNF782, DND1P2, PLGLB1, STK17A, TPRKB, PRSS22, OSGEPL1, PRORSD1P, IFRD2, CXXC5, WDR33, NR6A1, RAPGEF6,
MUTYH, RBM5, DENND2B, ILF3, NPRL2, HERC2P4, SNRK, FIGNL2, ZNF281, LCLAT1, CASP12, BDP1, TSEN54, TOP3A, NUCLEOLIN, ZNF600, CCNQP1, LZTR1, ANKHD1, KCNK3, VPS37A, NELFA, APOA5, PER3, ZFYVE28,
EMD, COIL, NFX1, FHIP1A, AMIGO1, PCDHGC3, H2AC4, PHRF1, SSH1, CHD4, REL, ANKLE2, LOC100131289, ZC3HC1, JMJD1C, SCLT1, LHFPL6, EIF2A, SEMA6C, KLHL18, ZCCHC4, FASN, METTL13, AP4B1, SESN2,
C16orf86, ZNF823, MORN1, SPIN3, SOCS1, FANCA, ZNF644, ARID2, ZIC3, STK11IP, FAM209B, KCND3, ZIC5, METTL25, HNRNPUL1, LOC401010, RPS6KB2, HS3ST1, BRWD3, TRAPPC2, KLF9, LYG1, FAM153B, SMDT1, BDH1,
CHTOP, COLGALT1, FASTKD4, NEMF, SARM1, PARD6A, TSLIG3B, ATXN2L, SLC6A7, PDE3B, SMYD3, GOLGA4, EIF3LP3, OR5A2, CTDSPL, RPL7, ZNF57, GMEB2, SRRM4, POFUT3, ASPHD2, SPTBN5, FAM153A, FLII, TMEM178A,
SLC26A2, PKN3, SRGAP2, ELOVL3, BRD10, PIP5KL1, CHD1, CSK, RPL23AP32, C1orf162, DOP1B, MORC3, DNAJC12, WDR90, IGLL3P, PKD1, RUMY4, VRK3, AQR, TIMM23, TRIM46, HEXD, ADAM11, NOAZFP, LRWD1,
HNRNPA1, ELP4, KARS1, LAMC1, H2BW2, PPM1J, PPM1G, CSAD, LTBP3, C1QTNF3, CBLN1, MCTP1, ZIC1, E4F1, SMAD1, RMND1, VARS2, UBC, SNRPA1, NFIX, MRGPRF, BICD1, RNF146, ZNF439, DESI2,
POM121L9P, PRIM1, RIC1, ANKRD36C, ICE2, MPHOSPH9, ZNF700, RDM1, SLC16A9, ZCCHC8, PSMA2, ZNF468, PRR14, ZNF738, FIZ1, THAP6, RPL5, CARD17P, RPS8, PIGS, SOX12, RALGPS1, INO80, XRN1, DAB2IP,
RASSF7, PSMF1, SLC26A10P, SETD6, KCNK12, POLG2, USP44, IGSF9B, EBLN2, SLC15A4, LIN7C, MED13L, EIF3D, TIAL1, BPTF, SRSF10, VPS52, ZNF638, CA10, RPL10L, HPX, FSTL5, IMMP1L, GNPDA2, FASTK,
CCNJL, SMPDL3B, SCNN1D, STK31, RPGR, SS18L1, GPLD1, SCAP, ZNF630, ERGIC3, FSD2, MALT1, RFC2, STAG1, CHDH, GTF3C1, NKIRAS2, MCMBP, GABPB1-AS1, ACTL6B, USP4, COQ6, LYST, LAS1L, VHRT,
RPUSD4, PDE9A, OXA1L, ST6GALNAC4, MST1, USP21, LOC100133299, CA4, MACROH2A2, LOC649294, WDCP, ZFX, TAF7, NXT1, SLC26A8, EEF1DP3, H3C8, SNRPA, LOC157562, SEC13, GALNT12, NT5C3A, ST20, TENT4B, ZNF385D,
BCCIP, RPS3A, FAM13A-AS1, THAP3, MATCAP1, CHRNA10, PPP4R3B, GPR137C, COMMD5, ERGIC1, SCN2A, MED6, ZNF30, WHAMMP3, PDCD2, AFG2B, CCL27, GDF15, UNK, RSBN1L, HAUS3, TLCD3B, FBXW12, FLCN, RBM15,
SNHG8, ZP3, EPM2AIP1, CNPY4, PRUNE1, ZNF12, EDEM2, ZNF44, H4C5, NEU1, YY2, COL8A2, XKR7, LOC171391, PABIR1, TRDMT1, ADPRM, FOXJ2, FBXO27, TRAK1, TRIM17, SF3A1, ISG20L2, ZNF182, MRM2,
CARMIL1, PCF11, PABPN1, ASPSCR1, CWC25, CPN2, TDRD6, BCL2A1, GPS1, GRIK2, CDK13, LOC644083, GPSM1, H2AZ1, RPL15, EPB41L5, MTCL1, LINC01341, CLSTN3, PRKRIP1, EIF2B5, RTL5, EXOSC9, PURG, RPL7A,
HOGA1, CRB1, COL7A1, MIRLET7BHG, AGAP9, THAP1, EML5, GSDMB, TCP10L, NCAPD3, FAM209A, MIS18A, FRMD6, TADA2A, RMDN3, RPL36AL, KCNAB3
